# miR-23-3p

Organism: Homo sapiens
Source: TargetScan Human 7.2
Method: predicted from conserved seed matches in 3' UTRs; 8mer sites are usually the strongest, then 7mer-m8 and 7mer-A1

Predicted targets whose best site is 7mer-a1 (205):
MIDN, CDK17, PBX1, ENSG00000267618, SRGAP1, DAB2IP, SNX30, CMIP, KLHL5, ISL1, ELOA, PCDHA13, PPP3CA, THRB, RAD17, PRKD3, HEXIM1, PCDHAC1, HSPH1, MAP7D1, FBXL14, ARPP19, PCDHA6, PCDHA9, CLCN6,
HIPK2, DLD, DIO2, AP1AR, SIX2, WAC, PLAG1, LMNB1, APPBP2, SERINC3, NUDT3, SLC25A16, SH3BP5, COL27A1, SLC25A36, ULK2, EIF4E3, EDNRA, NDUFC1, JADE1, ADAMTS5, PCDHAC2, WBP4, NADK2, MMS19,
SS18L1, CSNK2A1, ELK3, RAP1B, NUS1, ARL8B, NUDCD2, FUBP3, EGR1, DOCK7, SH2B3, NETO1, MAPRE2, USP5, CAMK2N1, PCLO, MELK, PTPN11, SEC31B, GABRB3, PRKCE, UNC13A, OXSR1, ELL2, POP1,
WASL, STAT1, MON2, DNAJC11, WEE1, WT1, NFIX, PPM1D, ANTXR2, ANXA2, GJA9, RNF141, RAD21, PRRC2B, VPS35, BCL9L, RFFL, EPG5, EEA1, SPIN1, PCDHA10, PCDHA8, PCDHA5, EPC1, CREBBP,
CHST15, RBM18, AFF3, FTO, HS6ST3, EIF4ENIF1, FOXN2, TPD52, RNF214, RBM27, EML4, SEPTIN11, RAB3C, SEPSECS, PPP1R16B, OTP, LPGAT1, PLEKHH2, PCDHA7, UBR3, FBXL17, FRMPD4, PCDHA11, ABL2, KLHDC2,
YTHDF3, C1QL3, DNAJB4, NLGN1, TAOK3, PCDHA4, PDCD4, HAPLN1, SETD2, LIMK2, PTPRG, SPCS2, TMEM38B, SLIT1, ELAVL4, SHH, LDB2, HIVEP2, NCKAP1, PCDHA12, MACF1, NRP2, PRPS1, ALAS1, ARNT2,
EXOC5, RAP1A, PCDHA3, PAG1, PYGO1, DNAJB5, PLEKHA3, HSPA13, SETX, KPNA3, ENAH, COLEC10, UVRAG, TGFB2, ZBED3, SDCBP, ID4, CCZ1, TNFSF13B, EPN1, RAB35, ABCA1, HM13, NUDT10, HNRNPA2B1,
THSD7A, SV2A, ZC3H12C, CTNND2, TMEM178B, SIX4, FSTL4, PCDHA1, PCDHA2, SCAI, LRCH2, SLC71A1, CPD, FGF14, CPEB3, TAB2, DYRK2, OGFRL1, OBI1, NT5DC3, TANC2, TRIOBP, SYNGAP1, PTGFR, CASD1,
MBTD1, TTLL7, MYCBP, DENND5A, GTPBP10

Predicted targets whose best site is 7mer-m8 (381):
AAGAB, ABRAXAS2, AC026703.1, ACVR1C, ACVR2B, ADAM10, ADCYAP1, ADGRG2, ADRA2B, AEBP2, AFF1, AGO2, AGO3, AMBRA1, ANKFY1, ANKRD17, ANKRD52, ANO4, AP1S1, ARHGAP27, ARHGEF5, ARID3B, ARL6IP1, ARNT, ARNT2-DT,
ASAP1, ATMIN, ATP6V1B2, ATP6V1E1, ATXN3, AZI2, AZIN1, BLOC1S2, BLOC1S5, BLTP1, BMPR1A, BTLA, C6ORF50, CADM1, CALCR, CASK, CBFA2T2, CBLB, CBX5, CCAR1, CCDC171, CCND1, CCNF, CCNL2, CD163,
CDC6, CDS2, CERT1, CFAP36, CFDP1, CHST11, CHSY3, CLCN3, CLK4, CNNM2, CNOT2, COL11A2, COL6A1, CPEB4, CREBZF, CREG2, CRK, CRTAP, CSGALNACT2, CSNK1G1, CTTNBP2NL, CXCL12, CXCL5, CYB561D1, CYB5R1,
CYBRD1, DACH1, DCP2, DCUN1D3, DDX4, DDX5, DHX15, DIRAS2, DLGAP2, DLX1, DMBX1, DNAJC25-GNG10, DNAJC30, DNMT3A, DZIP1, EBF1, EGLN1, EGR3, EIF1, EIF3A, ELOVL6, EML5, ENPP5, EPN2, EPS15,
ERLIN2, ERO1A, ETV1, EYA1, FAM178B, FAM222B, FBN1, FBN2, FBXO10, FBXO11, FBXO33, FKBP7, FNBP1L, FOXA1, FOXK1, FRAT1, FRAT2, FUCA1, G3BP2, GABRB2, GALNT1, GAP43, GAPVD1, GAS2L3, GBP1,
GCA, GCC1, GGNBP2, GJA1, GLCE, GLYCTK, GLYR1, GNG10, GNG2, GNPDA1, GPBP1, GPC4, GRK2, GRK5, GXYLT1, HEATR5A, HELZ, HEPHL1, HIF1AN, HIPK3, HMGA2, HNRNPU, HOOK2, HOXA1, HOXC11,
HOXD10, IDH1, IL11, IL1RAPL1, IPMK, ISM1, ITGA1, JAG1, JAM3, JAZF1, JMJD1C, KCNJ15, KCTD16, KIAA0753, KIF1C, KITLG, KLF10, KMT2D, KPNA1, LBR, LGSN, LIN28B, LRAT, LRRC4, LSM8,
MAGI1, MAML1, MAP1B, MAP3K21, MAP3K3, MAP3K5, MAPK1IP1L, MARCHF6, MATN1, MCFD2, MCM3AP, MED14, MEFV, MEPCE, MGAT3, MKX, MPHOSPH9, MSL2, MSMO1, MTCL3, MTMR9, MUC19, MYH2, MYO6, N4BP2L1,
NCBP1, NCBP3, NDRG4, NEDD4L, NEGR1, NFIB, NLK, NPR3, NR2C1, NRK, NUDT21, PAK3, PALD1, PALLD, PAPOLG, PARD6G, PCDH17, PCF11, PCK2, PCNP, PDE3B, PDE8B, PDGFA, PDIA6, PDK4,
PHACTR2, PICALM, PIGS, PIK3C2A, PIK3CB, PITPNA, PKDCC, PKDREJ, PLPBP, POGZ, POM121C, POU2F1, PPP1CB, PPP6C, PRP4K, PRR13, PRR14L, PSD3, PTGR2, PTK2B, PTPN14, PURA, QKI, RAB11FIP2, RAD23B,
RAD9B, RAP2B, RAPGEF2, RBM45, RDH10, RELCH, RIC1, RIMKLA, RPS6KA3, RSBN1, RSBN1L, RTCB, RTF1, RUNX1, RUNX2, RXRG, RYBP, S100PBP, SEC24A, SELENOI, SEPTIN3, SFRP4, SFT2D3, SGIP1, SGK1,
SLC16A10, SLC1A3, SLC25A24, SLC25A53, SLC30A9, SLC36A2, SLC39A10, SLC5A3, SLC7A6OS, SLC8A1, SLFN12, SLFN12L, SMAD3, SMAD5, SMARCC1, SMC1A, SMS, SNX22, SOX11, SRPK2, SRRM4, STAU2, STIM2, STK38L, STOX2,
STRN3, SUCO, TADA1, TADA2A, TAL2, TANGO2, TAX1BP1, TBC1D15, TEAD1, TENM1, TENM4, TENT4B, TENT5C, TET2, TFPI2, TGFA, TGIF1, TIA1, TK2, TMCC3, TMED7, TMEM120B, TMEM135, TMEM144, TMEM168,
TMEM170B, TMEM200C, TMEM268, TMEM273, TNIK, TOPBP1, TPM3, TRABD2B, TRDMT1, TRIM44, TRIM63, TRPM3, TSHZ3, TSPAN12, TSPYL4, TTC33, UBE2D3, USP24, USP6NL, UTP4, VAPA, VCPIP1, VGLL2, VMP1, VPS37D,
VSNL1, WASF3, WDFY1, WDFY2, WDR33, WIPF2, WNK3, XKRX, XTBD1, XYLT1, YIPF6, YWHAG, ZBTB11, ZBTB2, ZBTB43, ZBTB9, ZC3H12B, ZC4H2, ZEB1, ZKSCAN1, ZNF319, ZNF329, ZNF423, ZNF471, ZNF572,
ZNF579, ZNF652, ZNF667, ZNF697, ZNHIT6, ZNRF3

Predicted targets whose best site is 8mer (755):
KSR1, MDFIC, ZMYM2, SESN3, LMOD3, DCHS2, STRIP2, KLHL28, LMAN2, ZNF395, IGDCC3, CRISPLD1, MED28, ZCCHC2, ASAH2, CEP20, PMAIP1, PGRMC2, SNX27, ATP6V1C1, DCBLD2, SH3PXD2A, RAI14, ACSS3, ENSG00000258311,
CCDC82, B3GNT5, LARP4B, KLF3, PTEN, IGSF8, CEP128, NFIA, ANKHD1, ZC3H13, TNFAIP6, PCDH19, BLCAP, NUP50, PFKFB4, WBP2, STXBP5, NAA15, MAP3K9, GGCX, EXOC8, EOMES, BTBD7, PDE7A, FRA10AC1,
TMEM33, EOGT, RIPK4, ATP11B, PRDM1, LZTFL1, CHUK, MFHAS1, PXDN, NDC1, BACH2, UBN2, AUTS2, TOX, SEC14L1, ENC1, ADRA2A, MITF, MRC2, UBE2D1, FUT4, GOLPH3L, AMER1, FIGN, SYNJ1,
SETD1B, NUCKS1, UBE2O, STRN, MED13L, DCUN1D5, MEIS2, KDM7A, DAPK1, PNRC2, USP46, IL1RAP, RPTOR, CRLF3, RNF38, GALNT12, OSBPL8, SEH1L, ZBTB34, STAT5B, WDR37, UBL3, MAB21L2, TMEM170A, CSRNP2,
BAZ2B, IL17RD, CHD7, GRM5, CELF1, BLTP3B, LRP5, PKNOX1, SOX6, NISCH, ZNF225, CDKN2AIP, KIAA1958, ERO1B, SLC1A1, WTAP, CSNK1G3, ESRP1, FOXB1, TUSC2, NRGN, GLB1L3, MAGOHB, CACUL1, TXLNG,
ARHGAP20, FYB2, ZNRF2, RRAS2, ZFHX3, TNPO1, TRERF1, EFNA5, FRK, SYS1, TET3, CLEC1A, WDR31, SPICE1, MEF2C, TGFBR2, N4BP1, C3orf52, FOSB, BORA, GHITM, FZD5, NKAP, HHIP, CTNNBIP1,
OTUB1, SIRPA, OXTR, CHST10, MAPRE1, KDM6A, BTBD8, SP1, C18orf54, MAP7, KDM4A, CPOX, EIF3M, MET, HOXB5, PPP1R12A, MARCHF9, MORC4, ADNP, CBLN1, EPAS1, IRF2, CEP15, CAMSAP2, DMXL1,
CKAP4, CADM2, PITPNC1, POU4F2, FUT9, HDX, RORA, AUH, SOCS6, ATXN1, PLEKHF2, USP53, FUNDC2, TLK1, KMT5A, TNRC6B, TOX3, PRDX3, HS6ST2, VAPB, SALL2, LRCH1, IPO5, VGLL3, OTUD4,
KCNIP4, SIK2, PRELID2, RNF43, TMEM64, ORMDL1, YIPF4, CCSAP, PPP2R5E, STAT5A, CALCRL, MADD, UBA6, SREK1IP1, FNIP1, SEMA4B, DIP2C, INO80D, EIF4EBP2, PLA2R1, HTR2A, ESRRG, ELF5, EDARADD, TRPS1,
MAP3K1, LONRF3, SS18L2, RETREG2, PNMA2, HAS2, SEMA6D, TMEM229A, ETNK1, ZIC1, TBC1D12, SCRG1, ATXN7L3B, CHST7, KPNB1, RBM25, SLC28A3, USP31, TPST1, CDC23, TRIB1, USP30, RGS8, KPNA4, CIB2,
UBE2K, NACC1, EPHB2, NDFIP2, ISCA2, SESN2, MYO9A, LHFPL2, HAUS6, SLC25A4, JCAD, CFL2, MAT2A, MYCT1, PHF19, YOD1, C2orf69, ELOVL3, COL4A4, ZBTB1, CASP7, GPSM1, LRRC31, PTGER4, AFDN,
ASF1A, LASP1, SLC4A4, FAM114A2, ACTN2, NACC2, NCOA1, PNMA1, ALDH1L2, BICD2, HDAC7, PIGX, MRC1, CLDN12, ADAM23, DOK6, COX15, ZNF287, PLCG2, TLCD5, FAS, M6PR, FGF2, IL12B, TFRC,
ZNF274, THUMPD3, YES1, RBM47, SMIM18, RP11-407N17.3, CNOT6L, EBF3, RNF7, CPSF4, PPIF, C8orf58, ZNF267, VRK3, NUFIP2, CDK13, CPEB2, VCAN, MED12L, HOXB4, CSE1L, COL4A1, CNR1, PALS1, SFXN5,
NXF1, CHL1, NUAK1, PAK2, NKX3-2, ST7L, MPP2, LPAR1, RNF150, MTSS1, EMSY, TAB3, MARCKSL1, ATRN, PDE4B, MTMR10, TNFAIP3, SSBP2, LRIG1, TAOK1, NCOA6, BCLAF1, TBC1D9, PHYHIPL, TCF24,
TRRAP, DCUN1D1, LRIG2, EXOC3L4, SLC2A4RG, NSD2, CCNH, FILIP1, CGGBP1, MAF, NCOA2, TBR1, ROBO2, TXNRD1, HYCC2, KLHL15, HMGB2, NR6A1, SPHKAP, SMURF2, RUNX1T1, SLC38A1, CELF2, RAB8B, SBNO1,
POU6F2, NOL4L, PPP4R3B, ABHD18, TMED5, GMPS, NEK7, PRRG1, PROK2, ZBTB18, TECPR1, VPS26A, SPOCK1, REEP1, LYPLA1, GAB1, SEM1, CTXN2, NEDD4, SLC6A2, LAMP1, TOP1, MDFI, SOWAHC, FYB1,
NEU1, PLXNC1, SIX1, RAB39B, SNRPC, SLC25A40, UMAD1, TARDBP, RBL2, BBX, ZNF469, TNRC6C, ZHX1, BET1, FNIP2, THAP12, TRAPPC6B, CCNG1, ARSB, DTNA, NEK6, B4GAT1, TMEM87B, INPP5A, IPPK,
FBXO32, MAML2, EXT1, DPP10, MBD5, CCL7, TRIM24, PTPN4, SATB2, ATXN7L3, TNKS2, PNMA8A, ROBO1, SERINC5, ZFHX4, HNF4G, GPR135, TPRG1, VEPH1, CCDC71L, PRRG4, SNX5, DNM3, APAF1, FAM234B,
BMPR2, IL6R, CIPC, HARBI1, LHX4, GSK3B, SLC30A1, COLQ, SEC23IP, TNRC6A, MIA2, BNIP3L, MIGA1, MYL12B, MYNN, TBC1D30, TIGIT, STX17, PNRC1, SHROOM2, FGD4, NDUFA5, UACA, DOCK3, PIP4K2B,
ICMT, FBXO28, WASF2, ST8SIA1, NOVA2, VDR, INTU, BMP2K, NAA50, POLR1E, CCNT2, PJA1, PURB, PGR, ANKRD50, PPL, CTCF, MAGEB10, PDPK1, DEPDC1, CHST3, ZC3H6, ZBTB44, SFT2D1, ASAH2B,
LPP, ZNF226, SATB1, FZD4, FAXDC2, NDUFA3, TMOD2, IKZF3, AKAP12, NAP1L1, CADM3, MINPP1, KCNK1, GPC6, RCOR1, SPRY2, CBFA2T3, PKP4, GRAP2, ZNF655, PARD6B, WNK1, NRXN1, RCHY1, ZNF286B,
AMMECR1, NDST1, GREM1, CDC40, ALDH1A2, IGSF10, SPOPL, TRMT5, FOXP2, FRMD5, MARCKS, ADAM19, PHLDA1, FOXO4, GCNT2, LSAMP, CS, TXNDC15, SPTSSB, PPM1A, CSNK2A2, JAK1, PDXDC1, ZNF793, KCNK3,
MARK1, FAM117B, PLCXD3, MOGS, SOX5, DHRS11, FREM1, NAP1L5, CLK3, NRXN3, TMEM131L, GREM2, MYH4, COX16, MEIS1, SHB, GABRB1, PRPF40A, GHR, PIK3R3, PKIA, SIPA1L1, ENTPD5, UHMK1, MTF1,
CAPRIN1, ZDBF2, DUSP5, CUL3, IRF1, CILK1, ZNF839, HOXA11, RPRD2, JARID2, STK35, RETREG3, FMR1, GPR75, RPIA, SLF1, RBPMS2, LIPH, GPAT3, VCP, SPRY1, KCNB1, SLC12A2, NLGN4X, ZBTB16,
SAFB, CCDC68, ACTBL2, B3GALT2, PPP1R13B, SDHD, RBM12B, DLGAP1, XRCC5, RRP15, LGALS8, WHAMM, SRGAP3, TMOD1, MSI1, SEPHS1, TACR3, MICU3, ZIC5, STK4, PBRM1, STON2, BRWD1, CCDC6, GPRC5B,
FAM107B, ERBB4, RUFY2, TMEM263, CCN4, MEF2A, BTAF1, SERTAD4, LINC02872, NPC2, STK32A, PDCL3, MMGT1, COG3, A1BG, KCNH1, NPEPPS, KPNA5, CEP85L, ZNF654, ELF2, THAP2, ACO1, PRMT6, HSPA12A,
ASXL3, BCL2, ENSG00000267561, PPM1K, PTP4A2, CEP350, C4orf54, GPR22, HIC1, TJP1, RALYL, PRDM10, DNAJC6, ATXN7, VKORC1L1, HOXA3, INTS6, SPSB4, GMFB, QSER1, CPLANE1, ERBIN, FOXL2, RCN1, SCN2A,
SWT1, DGKE, ZIC4, PAQR9, PKP2, PDE3A, C6orf62, KCNK5, ADGRL2, CAPN6, TTC7B, TENT5A, SNAP29, FKBP5, SLC16A2, MYH1, ZNF280C, SLC22A23, SPRING1, STARD3NL, ELF4, OLA1, ZNF292, RASA2, TGFBR3,
EGLN2, BNC2, SRPK1, CEP63, STT3B, KBTBD8, SIM2, NUAK2, ATP11C, UBE2R2, SYT4, IL21R, MAP4K4, IPCEF1, CCL22, STXBP6, SH3BGR, SAFB2, XIAP, CEBPA, DLG2, CA2, HTR2C, PPARGC1A, ZNF420,
PRSS35, ZNF23, PAX9, CNN2, GCNT4, VTI1B, ZBTB37, WWC2, CEMIP2, CLDN14, SNX6, PHF21B, PAK6, UQCRFS1, BNIP2, SLC16A6, SLC6A14, DYRK1A, NOL4, SLC9A7, HSP90B1, REPS2, ZSCAN29, STX12, ETFBKMT,
PWWP2A, SLC7A1, CCM2, HMGN2, DNAJC15
